Organism: Homo sapiens
Source: miEAA, NPInter precursor

microRNAs (1):
hsa-mir-411

microRNA set: NONHSAG050865
